Organism: Homo sapiens
Source: Harmonizome dataset Kinase Library Serine Threonine Kinome Atlas
Set type: kinase
Association: substrate-kinase associations from high-thorughput phosphoproteomics data
Measurement: protein phosphorylation by PSPA

Genes (100):
- DDX23 (DEAD-box helicase 23)
- SQSTM1 (sequestosome 1)
- TRPC3 (transient receptor potential cation channel subfamily C member 3)
- LIMA1 (LIM domain and actin binding 1)
- CASP9 (caspase 9)
- ZNF462 (zinc finger protein 462)
- HUWE1 (HECT, UBA and WWE domain containing E3 ubiquitin protein ligase 1)
- MUC1 (mucin 1, cell surface associated)
- HMGCR (3-hydroxy-3-methylglutaryl-CoA reductase)
- N4BP3 (NEDD4 binding protein 3)
- CHAMP1 (chromosome alignment maintaining phosphoprotein 1)
- LMO7 (LIM domain 7)
- TRAFD1 (TRAF-type zinc finger domain containing 1)
- TTN (titin)
- NECAP2 (NECAP endocytosis associated 2)
- NES (nestin)
- CCNE1 (cyclin E1)
- RABGAP1L (RAB GTPase activating protein 1 like)
- CEP97 (centrosomal protein 97)
- PER2 (period circadian regulator 2)
- CD2BP2 (CD2 cytoplasmic tail binding protein 2)
- SCAF1 (SR-related CTD associated factor 1)
- OFD1 (OFD1 centriole and centriolar satellite protein)
- ARHGAP31 (Rho GTPase activating protein 31)
- HTT (huntingtin)
- TERF2IP (TERF2 interacting protein)
- HIVEP2 (HIVEP zinc finger 2)
- ARHGAP17 (Rho GTPase activating protein 17)
- COPA (coat protein complex I subunit alpha)
- NCAPD3 (non-SMC condensin II complex subunit D3)
- DOK3 (docking protein 3)
- BLM (BLM RecQ like helicase)
- SLC2A4 (solute carrier family 2 member 4)
- CNNM3 (cyclin and CBS domain divalent metal cation transport mediator 3)
- CEP170B (centrosomal protein 170B)
- BCL11A (BCL11 transcription factor A)
- ZYX (zyxin)
- NUP42 (nucleoporin 42)
- CFTR (CF transmembrane conductance regulator)
- FGD5 (FYVE, RhoGEF and PH domain containing 5)
- PLEKHG3 (pleckstrin homology and RhoGEF domain containing G3)
- TPRN (taperin)
- MLPH (melanophilin)
- RAB11FIP2 (RAB11 family interacting protein 2)
- CERT1 (ceramide transporter 1)
- HSP90AB1 (heat shock protein 90 alpha family class B member 1)
- AIFM1 (apoptosis inducing factor mitochondria associated 1)
- MTMR4 (myotubularin related protein 4)
- PPP2R1A (protein phosphatase 2 scaffold subunit Aalpha)
- FKBP4 (FKBP prolyl isomerase 4)
- ITGA2B (integrin subunit alpha 2b)
- CLUH (CLUH binding protein of NUMT mRNA)
- SYNPO (synaptopodin)
- HNRNPU (heterogeneous nuclear ribonucleoprotein U)
- DCAF5 (DDB1 and CUL4 associated factor 5)
- SLC6A15 (solute carrier family 6 member 15)
- HOOK2 (hook microtubule tethering protein 2)
- EPRS1 (glutamyl-prolyl-tRNA synthetase 1)
- ADGRA2 (adhesion G protein-coupled receptor A2)
- SYNE2 (spectrin repeat containing nuclear envelope protein 2)
- UBL7 (ubiquitin like 7)
- DENND1C (DENN domain containing 1C)
- DDX24 (DEAD-box helicase 24)
- INF2 (inverted formin 2)
- TAGLN (transgelin)
- OBSCN (obscurin, cytoskeletal calmodulin and titin-interacting RhoGEF)
- MAP1B (microtubule associated protein 1B)
- TMC5 (transmembrane channel like 5)
- ESPNL (espin like)
- PHF20 (PHD finger protein 20)
- DOCK5 (dedicator of cytokinesis 5)
- CAMSAP1 (calmodulin regulated spectrin associated protein 1)
- ITGB4 (integrin subunit beta 4)
- ZNF598 (zinc finger protein 598, E3 ubiquitin ligase)
- FLNA (filamin A)
- RGS19 (regulator of G protein signaling 19)
- JMJD1C (jumonji domain containing 1C)
- MADCAM1 (mucosal vascular addressin cell adhesion molecule 1)
- IDH3B (isocitrate dehydrogenase (NAD(+)) 3 non-catalytic subunit beta)
- MCMBP (minichromosome maintenance complex binding protein)
- RNF31 (ring finger protein 31)
- MAP2K2 (mitogen-activated protein kinase kinase 2)
- SDK2 (sidekick cell adhesion molecule 2)
- CFLAR (CASP8 and FADD like apoptosis regulator)
- WRAP53 (WD repeat containing antisense to TP53)
- ENTREP1 (endosomal transmembrane epsin interactor 1)
- PPP1R3D (protein phosphatase 1 regulatory subunit 3D)
- GSTP1 (glutathione S-transferase pi 1)
- CDC25B (cell division cycle 25B)
- NOP2 (NOP2 nucleolar protein)
- MPIG6B (megakaryocyte and platelet inhibitory receptor G6b)
- GTF2F1 (general transcription factor IIF subunit 1)
- BAIAP2 (BAR/IMD domain containing adaptor protein 2)
- DIABLO (diablo IAP-binding mitochondrial protein)
- ARMCX3 (armadillo repeat containing X-linked 3)
- WARS1 (tryptophanyl-tRNA synthetase 1)
- PARP4 (poly(ADP-ribose) polymerase family member 4)
- BCAS1 (brain enriched myelin associated protein 1)
- SVIL (supervillin)
- U2SURP (U2 snRNP associated SURP domain containing)

Set: TBK1
TANK-binding kinase 1. The NF-kappa-B (NFKB) complex of proteins is inhibited by I-kappa-B (IKB) proteins, which inactivate NFKB by trapping it in the cytoplasm. Phosphorylation of serine residues on the IKB proteins by IKB kinases marks them for destruction via the ubiquitination pathway, thereby allowing activation and nuclear translocation of the NFKB complex. The protein encoded by this gene is similar to IKB kinases and can mediate NFKB activation in response to certain growth factors. [provided by RefSeq, Oct 2010] (NCBI Entrez Gene Database, 29110)
